# ZNF326 (zinc finger protein 326)

Organism: Homo sapiens
Source: ChEA3 tissue library, breast
Content: genes co-expressed with the factor in samples of this tissue

Co-expressed genes (300):
MTF2, PTBP2, RBM26, DRC9, SRSF11, CCDC66, RP11-504P24.3, CENATAC, ODF2L, TERF1, SCAND2P, SRRM1, TRIM52, ARL17A, NASP, PHACTR4, CLN5, RUFY2, RSRC2, TRDMT1, TRMT13, EP400P1, ZNG1A, SHPRH, ZNF37BP,
ZRANB2, HNRNPDL, LRIG2, WEE1, ATAD5, IPO9, MAP3K13, ICE2, MMS22L, ANGEL2, GK5, DNTTIP2, ZNG1F, RSRP1, MTATP6P15, ZNF814, N4BP2L2, SLFNL1, CRLF3, ZNF621, CSPG4P12, CEP152, OR4A14P, PNISR, RBM41,
MTCO1P55, ARL10, RP11-434D2.9, CEP78, ZNF891, DNAH14, SRSF4, RPAIN, FRA10AC1, SUGT1, GGCX, SREK1, XRCC2, NKTR, MTO1, CCDC138, ABI2, ZNF445, RP11-777B9.1, ZNF789, BMS1P1, SETD6, NOPCHAP1, MIER1, CEP295,
FRK, RP11-203L2.3, CNTLN, RNPC3, SIRT5, TBC1D8B, RPAP2, MPLKIP, RPP14, TUBE1, NDUFAF5, ITGB1BP2, CNKSR3, RPS6KA5, ATXN3, CCDC17, SFT2D2, ZNF562, MPV17L, DMAC2L, MIPOL1, SCAI, AGO3, PRPF38B, INTS6,
HOOK3, ADAMTSL3, ZNF383, CCDC181, ZNF432, CFLAR, TUT4, HACE1, ADAT2, INTU, NEMF, SPDYA, ASB3, PHYKPL, RP11-480G7.2, DMTF1, HSPBAP1, ARL17B, RP11-751K21.1, SMC5, LRRC57, GPR151, TUBGCP4, FBXL2, RP5-1065J22.4,
PAXBP1, MEIOC, UPF3A, AHI1, PIAS2, DIS3, PROSER3, KATNBL1, MAPKAPK5, POLR1HASP, GOLGA2P5, RBM25, LSM8, ZC3H12B, RILPL1, SLC35E3, KPNA5, MED17, ZNHIT6, NSRP1, ENOSF1, P2RX5-TAX1BP3, RP11-1023L17.1, SLC35A3, PHC1,
ZNF264, STAG3L2, GTF2IRD2, MSH4, CEP135, TRNAU1AP, PAX6, ASTN2, FAM217A, MRE11, TLE4, ZNF37A, SANBR, ANKRD36B, WDR12, FBXO22, MYSM1, CFAP276, FTO, PRPF38A, SLC16A10, SMAD2, TTLL7, TSLIG1, LUC7L3,
HERC2P9, LRRC37B, TM2D1, PTPN2, CCAR1, GANC, DFFA, LRRC37BP1, FOXG1, CTB-180A7.8, CCDC14, NDUFA9, ARID4B, C3orf62, PNN, LRRC7, SULT1B1, CHORDC1, EPB41L4A, HAUS3, ZNF397, TAS2R3, KANSL1L, MCMDC2, HNRNPH1P1,
PLEKHA5, OTUD3, ARHGAP11B, MAP3K12, KRABD2, TMEM212, NCBP3, DRC8, NPIPB4, LINC02210, ZCCHC8, LEAP2, CSPP1, CASP8AP2, MORC4, ZSCAN30, BTBD18, RP1-313L4.4, TMEM45A, SFPQ, ZNF577, RP11-797H7.1, ZNF439, PTCD3, LRRC37A2,
ZNF605, UBN2, RP5-1099C19.2, U2SURP, POLK, AL136097.1, YIPF4, ZNF546, FSIP2, GCC2, MTAP, DRC3, CHST12, AGGF1P2, TMEM67, SPINK9, HEMK1, MITD1, ZNF419, ZNF662, NPHP3, METTL2B, CRYBB2P1, MSH5, ZNF559,
LYRM7, ARHGEF39, MINDY2, ZNF829, DBT, HELLS, CYP3A5, BLOC1S6, TRMT10B, ZNF154, YPEL1, RABL2A, MRPS33, HOXD11, HLA-DQA1, SPRYD4, CA5A, PPP1R3E, KLB, UPF3B, C1orf52, EIF5P2, RCAN3, SASS6, CICP16,
TBC1D32, TRIM41, REV1, ANKRD36, TARBP1, IL40, SLC10A5, ADAM32, ORC6, WASH5P, ZNF292, DNAJC10, IBA57, GTPBP8, ANKRD36C, TPTEP1, PSIP1, CYSLTR1, PAPOLG, RAD51D, ARID1B, PIGP, NRDE2, L3MBTL4, ZNF385C
